Organism: Homo sapiens
Source: DSigDB
Evidence: PubChem bioassay activity

Targets (2):
- CYP19A1 (cytochrome P450 family 19 subfamily A member 1): Potency 78.1014 uM
- ESR1 (estrogen receptor 1): Potency 22.1955 uM; Ratio Potency (uM) 31.352 uM; Potency 34.8866 uM

Compound: 2,2'-Dichlorobiphenyl
